hsa-miR-550b
Homo sapiens, Harmonizome dataset TargetScan Predicted Nonconserved microRNA Targets

Link: http://www.targetscan.org/cgi-bin/targetscan/vert_70/targetscan.cgi?mirg=hsa-miR-550b
Set type: microRNA
Association: target gene-microRNA associations predicted using nonconserved miRNA seed sequences
Measurement: association by computational motif search

Genes (286):
APOBEC3B, PAM, CLHC1, NMRK1, RNF113B, SAP30L, LSM6, ICOSLG, BCL2L11, SLC35G3, ZNF285, APOBEC3A, CCDC47, ZNF92, HTR2B, MXI1, POU2F2, ZNF552, PPIH, MED14, NUDT9, DCUN1D2, PLEKHH2, UBD, PAK3,
ASAP1, ZNF326, WASHC5, RPE, EPB41L5, ACSS3, CLDN10, RPEL1, RFTN2, CDH23, TMEM256, EZR, CDIPT, ZNF493, ZC3HAV1, TMEM232, ENO4, MLXIP, SPTBN1, SOX2, ZNF260, PHACTR2, CCNA2, SBDS, MOB3B,
TMEM217, ABHD15, GTF2H2C, CHD2, CTPS2, MOG, ZCCHC17, DMXL1, MCMBP, NDUFB4, C9orf72, ASPH, MAGEA9, CDC73, PAAF1, MAGEA9B, GRM6, CLEC4E, DST, S100A12, ROCK1, TPD52L3, ZNF655, SIGLEC10, ZG16,
BPHL, MAP3K20, PRLHR, CMTM4, NSUN2, HERC3, DEGS1, XYLB, CD8B, ZSCAN26, ARHGAP17, UCP3, MAGEA12, MRPL15, LOC100533997, SLC71A2, FEN1, CLIC6, RAG1, USP25, MAGEA4, TCEA1, RCOR3, MAGEA5P, OAS2,
L3MBTL3, MAGEA6, MAGEA3, WRN, GORAB, KRR1, PRKAA2, DBF4, DAZ1, SERP1, DAZ4, DAZ2, MAGEA8, ITK, ZIC1, DAZ3, EXTL2, PIGA, HADHA, CASP10, MAPT, AFDN, MOB1A, MLX, CNTNAP5,
CDX2, SCN5A, ZNF354C, ZBTB21, OR4C11, TRIQK, UBXN7, RGPD1, EEF1AKMT2, CHRNA2, ICA1L, MYO15A, STARD4, PIK3C2B, PLAU, VWA8, WDFY1, MTMR4, TFB1M, PNPO, CYB5R2, MYOZ2, SMIM9, SERINC1, ITGA1,
RBAK, NUAK2, ECT2, BARHL2, GPRASP3, PBLD, FBXO28, PDE10A, DPY19L3, LACC1, NFRKB, KCNJ16, ZNF430, NFE2L3, NOL9, UQCRB, DAZL, SMNDC1, CYB5R1, RWDD4, APOLD1, IKZF3, COG3, SIN3A, VPS26A,
FAR1, CD40, PUS10, MTCH2, CCP110, WDR11, ZNF835, AGO3, CDS1, OR4N4, AGMAT, MAGEB10, ARMCX5, MUC13, NDUFA10, MAGEB1, ZNF708, DNAAF6, LNPK, INPP5E, ALG13, METTL21A, PRDM15, AIG1, PGR,
SMAD5, SERTM1, ZNF572, FGF7, FRMPD4, TTC33, RANBP6, DSN1, ANKRD49, DDX17, CDH18, SRSF12, DTX4, LRRC3B, DARS2, MCC, FBXL2, KCNJ13, CLEC12B, RNF213, ROBO1, PHC1, METTL13, KRABD5, TBX19,
ENTPD3, DMRTC2, TASOR, SCYL3, BRD10, RNF128, BAG5, CASR, HNMT, GOPC, YTHDC2, STRN, INTS2, EDA2R, DUSP10, DAAM2, MATN2, GRK6, PID1, MSANTD1, C2orf69, TMEM39A, DIO2, PDIK1L, FAM161A,
FAT4, HPS5, GOLGA6L1, ZNF175, SLCO1C1, MKS1, MIR1915HG, FREM2, CPM, NCF2, GOLGA6L6, N4BP2L1, DBX2, ADGRG5, LRRC55, LRRC58, ANG, RNF122, TRAPPC6B, KY, EIF2B1, PTCD2, CAND1, STAG1, TREML2,
RECQL, ID4, RHBDL3, DDX52, ETNK1, CDHR3, RALB, ZRANB1, POLE3, ARMC2, CLMP
